Regulator (lncRNA or gene): PSTPIP1 (proline-serine-threonine phosphatase interacting protein 1)
Species: Homo sapiens
Database: LncTarD

Positively regulated targets (1):
- TGFB1 (transforming growth factor beta 1): Oral squamous cell carcinoma, tumorigenesis(+); PMID 31099126

Negatively regulated targets (3):
- HOTTIP (HOXA distal transcript antisense RNA): Papillary thyroid carcinoma, cell proliferation(-); PMID 32194727
- miR-188-5p: Hepatocellular carcinoma, cancer progression(+); PMID 30920025
- miRNA-188-5p: Gastric cancer, sponge, cell proliferation(+);cell migration(+);cell invasion(+);cell metastasis(+); PMID 31858543
